Polycystic lipomembranous osteodysplasia with sclerosing leukoencephalopathy
Homo sapiens, Enrichr library Rare Diseases AutoRIF Gene Lists

Set type: genes associated with a disease
Resource: https://amp.pharm.mssm.edu/geneshot/

Genes (39):
- TNFRSF11B (TNF receptor superfamily member 11b)
- TLR4 (toll like receptor 4)
- SYK (spleen associated tyrosine kinase)
- BCR (BCR activator of RhoGEF and GTPase)
- AIF1 (allograft inflammatory factor 1)
- DAP (death associated protein)
- SRC (SRC proto-oncogene, non-receptor tyrosine kinase)
- TREM2 (triggering receptor expressed on myeloid cells 2)
- NFKBIA (NFKB inhibitor alpha)
- CCL2 (C-C motif chemokine ligand 2)
- CSF1R (colony stimulating factor 1 receptor)
- TYROBP (transmembrane immune signaling adaptor TYROBP)
- NEDD9 (neural precursor cell expressed, developmentally down-regulated 9)
- PSEN2 (presenilin 2)
- BCL3 (BCL3 transcription coactivator)
- PRKN (parkin RBR E3 ubiquitin protein ligase)
- APLP1 (amyloid beta precursor like protein 1)
- PTPN6 (protein tyrosine phosphatase non-receptor type 6)
- TREM1 (triggering receptor expressed on myeloid cells 1)
- SIGLEC1 (sialic acid binding Ig like lectin 1)
- CD33 (CD33 molecule)
- HCST (hematopoietic cell signal transducer)
- APOE (apolipoprotein E)
- COL4A1 (collagen type IV alpha 1 chain)
- CTSK (cathepsin K)
- TLR2 (toll like receptor 2)
- TREML4 (triggering receptor expressed on myeloid cells like 4)
- TREML1 (triggering receptor expressed on myeloid cells like 1)
- CD177 (CD177 molecule)
- HDAC6 (histone deacetylase 6)
- LMNB1 (lamin B1)
- EPM2A (EPM2A glucan phosphatase, laforin)
- APLP2 (amyloid beta precursor like protein 2)
- CD163 (CD163 molecule)
- CD68 (CD68 molecule)
- SPP1 (secreted phosphoprotein 1)
- APP (amyloid beta precursor protein)
- PSEN1 (presenilin 1)
- C9orf72 (C9orf72-SMCR8 complex subunit)
